Organism: Danio rerio
Source: Alliance of Genome Resources disease annotations
Evidence codes: IEA electronic annotation

Associated genes (1):
- notch3 (notch receptor 3): implicated via orthology, IEA based on NOTCH3 (Hsa), Notch3 (Mmu), Notch3 (Rno)

Disease: autosomal dominant cerebral arteriopathy with subcortical infarcts and leukoencephalopathy 1
A CADASIL characterized by migraine, strokes, and white matter lesions that has material basis in heterozygous mutation in the NOTCH3 gene on chromosome 19p13.
Identifier: DOID:0111035
Synonyms: autosomal dominant cerebral arteriopathy with subcortical infarcts and leukoencephalopathy type 1; CADASIL 1; CADASIL1; cerebral arteriopathy with subcortical infarcts and leukoencephalopathy 1; hereditary dementia, multi-infarct type
Parent terms: is a autosomal dominant disease; is a CADASIL
